Prader-Willi syndrome
Homo sapiens, GenCC gene-disease validity submissions

Identifier: MONDO:0008300

Genes (2):
- SNRPN (small nuclear ribonucleoprotein polypeptide N): definitive (autosomal dominant, G2P) PMID:8723064 PMID:28554868
- NDN (necdin, MAGE family member): limited (autosomal dominant, PanelApp Australia)
